Disease: hereditary spastic paraplegia 9A
Species: Rattus norvegicus
Database: Rat Genome Database disease ontology annotations
Description: A hereditary spastic paraplegia that has material basis in autosomal dominant heterozygous mutation in the ALDH18A1 gene on chromosome 10q24.
Identifier: DOID:0110824
Synonyms: AD-SPG9A; autosomal dominant complex spastic paraplegia type 9A; autosomal dominant spastic paraparesis; autosomal dominant spastic paraplegia 9A; bilateral cataracts, gastroesophageal reflux, and spastic paraparesis with amyotrophy; cataracts, motor neuronopathy, short stature and skeletal abnormalities
Parent terms: is a autosomal dominant disease; is a hereditary spastic paraplegia; is a cataract; is a Growth Disorders
Evidence codes: ISO sequence orthology

Genes annotated directly (1):
- Aldh18a1 (aldehyde dehydrogenase 18 family, member A1): ISO from CTD; ISO from OMIM; ISO from ClinVar PMID:25077174; 1 more
